Organism: Homo sapiens
Source: Human Phenotype Ontology gene annotations

Genes with this phenotype in their diseases (3):
- COXFA4 (cytochrome c oxidase associated subunit FA4): mitochondrial complex IV deficiency, nuclear type 21 (OMIM:619065)
- DNM1L (dynamin 1L): encephalopathy, lethal, due to defective mitochondrial peroxisomal fission 1 (OMIM:614388, 1/3)
- PET117 (PET117 cytochrome c oxidase chaperone): mitochondrial complex IV deficiency, nuclear type 19 (OMIM:619063, 1/1)

Phenotype: Increased CSF alanine concentration
Abnormally increased levels of alanine in cerebrospinal fluid.
Identifier: HP:0500233
Synonyms: High alanine levels in cerebrospinal fluid
Parent terms: is a Abnormal CSF alanine concentration
